Organism: Candida parapsilosis CDC317
Source: Gene Ontology annotations
Aspect: biological process
Evidence codes: IEA electronic annotation

Genes annotated directly (2):
- CBK1 (serine/threonine protein kinase): acts upstream of or within, IEA
- YPT31 (Rab family GTPase): acts upstream of or within, IEA

GO term: positive regulation of exocytosis
Any process that activates or increases the frequency, rate or extent of exocytosis.
Identifier: GO:0045921
Synonyms: up regulation of exocytosis; up-regulation of exocytosis; upregulation of exocytosis
Parent terms: is a regulation of exocytosis; is a positive regulation of secretion by cell
Regulates: positively regulates exocytosis
